# ZNF692

Organism: Homo sapiens
Source: Harmonizome dataset JASPAR Predicted Human Transcription Factor Targets 2025
Set type: transcription factor
Association: target gene-transcription factor associations predicted using known transcription factor binding site motifs
Measurement: association by computational motif search

zinc finger protein 692.  (NCBI Entrez Gene Database, 55657)

Genes (2500):
CD209, PEAK3, ENKD1, LTBP3, EPOP, SEMA3G, HNRNPC, PRR22, SLC66A2, STK24, KLK6, SUSD1, TSPY10, CERS1, CT45A8, ZFTA, DPEP3, PPAN-P2RY11, LEPROT, SLC25A23, MSI1, EHMT2, RHBDF1, PRR20E, PRSS22,
CACNG6, KCNK9, AFDN, ZNF679, PTK6, GPSM1, ZNF367, MYZAP, H2AB2, NPY4R2, SH3BP4, SRMS, UNC13D, DENND6B, BEX2, NSMF, PRKCA, NDST2, ADCK5, FAM174C, PPP1R9B, SBK2, UNC119, LGALS7B, RAB22A,
ALPP, PITPNM1, USP32, GRID1, SAP130, CLDN19, MAD1L1, C1QTNF5, TMED7-TICAM2, KRTAP10-1, ARHGAP39, SUSD3, TCFL5, HSBP1L1, MPC1, GDNF, ZNF296, STKLD1, ADCY8, KCNH8, CACNA1B, MPP3, SVIL, PPP2R3B, TMEM200B,
DIP2C, DHRSX, LMNB2, EMD, ANO9, MFSD6L, GALNT10, ARPC4-TTLL3, DOK7, ADRB1, STK4, SUSD2, AURKAIP1, BEGAIN, TSSC4, ATG4B, THAP4, KDM2A, NCAPG2, NUDT8, PKMYT1, CCDC188, STK39, CLIC3, TSPAN32,
CEND1, SLC26A1, SHE, KCTD11, TDRD10, CERS6, IFT25, CARM1, TGIF2-RAB5IF, PSME4, AFAP1, PKD1, NUP210, LRFN1, SUMO2, LY6L, H4C15, AFG3L2, DDN, MAMDC4, SMCHD1, MLXIPL, ANKRD44, CRTC3, CNKSR3,
KRTAP5-11, ABCA2, ARHGEF35, GBGT1, LRRC23, RCOR2, POLDIP2, VMA12, SMURF1, CCDC154, CHD6, MEX3D, TMEM11, DNMT1, GAPDH, SCO2, BMP7, PWWP2B, ITIH5, RRAGD, EPOR, TP53INP1, KCNQ1, HMGA1, C1QTNF12,
SCMH1, FAM246A, DUSP15, SIN3A, CD248, AQP12B, LMBR1, TRIP6, FAM20C, KNDC1, NPIPA8, ATP9A, PCBP3, ZNFX1, GNG13, MSX1, LRIT1, SNRPD3, GUCD1, ERCC2, AKAP8, KCNAB3, PNMA3, CABLES2, LIME1,
MYL9, DGCR6L, MOGAT3, OPN1MW3, BCAP31, TAS1R3, SPNS1, TMEM134, PLEKHH3, HMX1, STARD7, ELL, HID1, CITED4, TMEM210, HAGHL, LYPD2, DGAT1, ZFP41, CERS3, C1QL1, CCDC78, MRPL30, FBXO41, RASSF1,
AQP5, SMIM10L2B, KIAA2013, RGS19, OPRL1, ARID4B, ELOVL1, SLC6A19, CTAG1A, ART5, TLE7, RPH3AL, BCL11B, C1QL4, SLC12A7, AGO2, SLC38A10, CCNK, INSM1, ALX3, HGFAC, TPSG1, UBTD2, MMP23B, AQP6,
TPPP, POU3F1, PALM, BRD1, LPAR1, ETF1, TBCD, TNFRSF13C, ZBED1, RHOC, SNX13, USP48, ISG15, GREP1, LYSMD4, CPNE2, CREB3L4, SSH1, PFKL, GJB6, PRICKLE1, PAM16, TREX2, LY75-CD302, PRR23A,
TTLL10, NUBP2, MNX1, ADAMTSL5, LRP5, PRR23B, UBE3A, AGMAT, SPG7, PRR23C, TMEM271, DIRAS1, AK1, SCGB1C2, CT45A7, COPS9, S1PR2, TNFRSF25, SLURP2, MYO1E, ATP8B3, PLCXD1, TTLL9, CTSZ, TMC6,
MIF4GD, SPIRE1, POMGNT2, BICD2, SH2D6, MSLN, VAMP5, S100A14, CATSPERQ, ZFYVE28, SH3TC1, ST20-MTHFS, NUDT14, PRSS55, ZG16B, AXIN1, SLC7A5, PIGQ, NHLRC4, INSL3, TERT, RNASE3, CD79B, ALPG, TBC1D16,
AMH, FUT7, CCDC187, CLEC18A, SLIT3, UBE2Z, CHPF, SIGMAR1, ERLN, SPNS2, POLGARF, PARK7, RADIL, PROB1, PGGHG, SRXN1, GFUS, MAP3K21, NKX6-2, RABAC1, KLHDC7B, CPSF4L, EVA1B, PEX6, ST6GALNAC6,
PIEZO1, TNFRSF4, LGALS12, GRIK5, TBC1D9B, POC1B-GALNT4, RASGEF1A, CIMAP1D, MPL, JMJD1C, SCN5A, BCL7C, ZNF160, LEMD2, KCNJ18, TBC1D3I, SLC34A3, GIGYF1, SYT15B, PPP4R1, INSR, ZFPM1, ZNF764, CLCN2, PRKCZ,
AQP12A, TP73, KLF13, TRAPPC11, PERM1, CDH24, POTEB3, SF1, MAFG, WWC2, OXT, BMP8A, NKX2-4, SLC6A4, COPZ2, AFAP1L2, TIMCC, SLC26A5, SLC7A4, PPDPF, INS-IGF2, INS, LOXL4, ELF4, COLEC12,
MLLT1, PEMT, TM9SF3, GOLGA6L7, FAXC, GAL3ST3, NPTXR, PDE4C, ABCB6, PXDN, IMPA2, HOOK3, SURF4, MTHFR, GATA2, GPIHBP1, MRGPRG, GPR157, SPIB, PLEKHG4B, FHOD1, INHBB, NKX1-1, ACYP2, NADK2,
STRC, TSNARE1, LGALS9C, SLC16A11, ZNF239, AJM1, ACSL1, GSC2, TESMIN, SPDEF, TNNI3, RASA3, FERMT1, ZNF512B, ANKRD11, PRKX, HS6ST1, LGI2, AIRE, TNFRSF18, ARHGDIA, ZNF12, WNT9A, DNAJB14, REXO1,
ULK2, TNIP2, SLC33A2, HRURF, ITGA5, MROH6, KCNT1, RASAL3, TAF4, PLSCR1, VSIR, CLASP1, PITPNA, CORO1B, SLC30A2, ZFTRAF1, CTNS, MAFA, SLC34A1, TRPM5, GPRIN2, NPHS1, NDUFS2, NPPC, FSCN2,
DMRTA2, CDK3, PSMG2, CNRIP1, LMTK1, TMEM89, TTC34, ZNF197, AMER1, DEXI, FOXRED2, SLC25A1, VWA1, AGPAT3, XPO6, NCOA4, TPM2, PPA1, SPTBN5, DPPA5, SMPD4, AP5B1, MBOAT7, CPXM2, POM121C,
CD99, RNF123, MICALL2, HPN, CTNNBIP1, SPON2, LMNTD2, AEBP1, CCDC40, ZNF747, DSC3, FRAT2, ACOT7, NTNG2, SLC9A3, PRG2, JMJD8, ZMYND19, TINAGL1, IGFALS, LRRC8E, PMEPA1, CHRND, IL13, WNT3A,
KRTAP10-6, CLIP3, DENND3, FBXL14, UCP2, MUC6, HDAC10, DNMT3L, PRKCSH, GYS1, DESI2, RASSF7, SLC12A4, ACSS1, EEA1, CNIH2, STPG3, SPTBN2, CTCFL, TFDP2, HSPA12B, MTCL2, LRRC45, NCOA6, TMEM143,
MAP3K2, TTC7A, MYORG, FLNA, ANKRD13D, RORA, WNT4, P2RY8, FTCD, NETO2, SELENBP1, LRRC42, COMTD1, ANKLE2, LHFPL3, GLIPR2, APP, CSNK2A2, EPHB4, TNFRSF1A, PLEKHA7, TRIM47, TBXA2R, SEC14L2, SLC48A1,
SKOR1, BICDL2, TIE1, DUS1L, COL11A2, KLHDC8B, FANCA, RBM15, CEBPD, CD8A, TH, IP6K2, PARP3, RPP25, STX16, PRPH2, NLRP3, CBR3, GREB1, BMP8B, PITPNM3, VSIG2, CARD19, NAT16, TRPV4,
INSYN1, TANGO2, KLRG2, ZXDA, ABCD1, DENND4B, RTN2, AP2A2, NR5A1, BAG1, REPS1, CEBPB, GLMP, WRAP73, SLC49A3, SEMA5A, BAK1, RGL3, SETD3, GOLGA8R, FASTK, LRRC24, FAM25G, NOTCH3, RAPGEF1,
CCNI, RALGDS, FMNL3, STXBP1, PLK5, MTMR12, PPM1H, FOXI2, RTL5, SS18L1, CIMIP2A, GPHA2, NECTIN4, FBXW5, ITGAE, RRP9, GOLGA6L2, ADA, ABHD15, POPDC1, NOTCH2NLB, HSF1, BOP1, PVALEF, SCRT2,
CHEK2, KRTDAP, LRFN4, GRAP, RSPO4, PIWIL1, PCP2, ANXA11, BGLAP, CRELD1, SSH3, METTL24, TRAF4, ZAP70, ITM2C, PANX2, KREMEN1, SLC2A6, SETD2, ABHD11, FOXS1, RUVBL2, SPESP1, DUX4, WDR97,
LLGL1, LENG9, DVL1, HSD17B14, KIF21B, LDHD, DLGAP3, ECI2, CHRDL2, CCDC102A, KRTAP10-3, NANOS1, RHOV, AGAP1, SLC7A10, AMFR, GUCA2A, DYNC1LI2, LRRC75A, KRTAP2-2, MYL11, B4GALNT4, RAPSN, SLC22A23, SFMBT1,
RHOD, FAM9A, NFYB, PRKRA, PJVK, PNCK, TNFRSF6B, FGF18, TMEM221, MYL12A, PRSS36, GPR68, RPS6KL1, VILL, CTDSP2, B4GALT6, SH3PXD2A, CBLN4, RABGGTA, TBC1D10A, MTCH1, SMAD9, FAM110A, NYAP1, CCM2,
ZNF395, KIF19, FOXL3, UCMA, GPT, MFHAS1, TMEM250, EFNA3, ANGPTL8, MMP17, ARHGAP8, GMIP, LHB, UBE2G1, LOC102724560, PLPP7, TBX21, ETNK2, TSTD1, DAAM2-AS1, SCGB3A1, TCTA, FLYWCH2, SGSH, SALL3,
CELSR3, IFNL4, RANBP9, SLC25A22, FSTL4, SNTA1, SMIM24, ANKRD39, ANKRD23, EOLA2, RBM38, LPCAT1, MAP3K14, IFITM5, COX14, IFFO2, LYPD3, KRT72, BEND5, DEGS2, TANC1, ZBTB26, TSSK3, KANSL1, TELO2,
TEPSIN, HCST, RNASEH2C, RGS9BP, ALLC, OLA1, SLC22A3, SLC38A1, SRL, ASMTL, STAB1, HSD17B1, RPS6KA4, NAA10, SULT1A3, EML2, CHCHD10, B4GALT5, GPRIN1, TLDC2, GPR155, ADGRG3, ABO, SHPK, FOXC1,
NECAB3, ECE1, KATNIP, COL5A1, N4BP2L1, DTD1, LCN10, ASPNAT, ZNF772, KRTCAP3, MYDGF, EIF2D, CELF3, TEDC2, KANK2, SLC25A10, BBS9, PIKFYVE, ANKRD36, IGF2BP3, MAGEA9B, RPL15, PCSK4, ZNF343, TRIM7,
APAF1, IKBIP, RIPOR1, KARS1, GNG4, CLDND2, USP28, MASP2, CYB561, TMPRSS9, LCN6, TPTE2, SLC39A4, KLF2, LARP6, ZP4, RNF32, SLC25A13, MANF, RABEP1, CRYBB1, TESK1, VPREB3, RAP1GAP, BTBD17,
SCAF1, IQSEC2, SNAPC4, ZNF592, THBS3, KRTAP5-2, SNED1, WDR47, GLI2, SLC23A1, TOP1MT, TMEM179B, S100A5, SLC16A2, SLCO2A1, GGTLC3, ACTN3, ZDHHC24, CD99L2, KCNH2, SLC45A1, PAQR5, FCN3, PDLIM4, FBXO24,
EEF1D, GJD3, PLD6, SEMA3F, ARSD, ADGRL1, TUBGCP6, ZNF25, LRMDA, NEURL2, SLC15A4, ACD, PPFIA1, DRAP1, SLC2A8, CLEC4D, RILPL1, IGFBP3, DBH, ZNF790, ANXA7, NMNAT2, GRID2IP, CCSAP, DERL3,
OGG1, FAM47E-STBD1, AMMECR1L, TSPAN4, DNAAF5, PDCD1, RGS10, ARHGEF16, CIAO3, CFAP99, MNT, GSC, WDR73, KNOP1, ABCB10, GOT2, CRKL, CHMP2A, HHEX, SDF4, ZNF761, MPDU1, CEBPA, SPAAR, DMXL2,
SLC38A3, CLSTN1, MRPL40, SBDS, TTC6, FSTL3, EFS, GPR75-ASB3, CD24, PKM, PTX4, FNDC11, KRT79, GNG10, HDAC11, DPYSL4, S1PR3, PROP1, PDILT, YJEFN3, SLC7A6, HHIP, SLC2A1, PLIN5, RNF225,
GNPTG, SMARCD2, GJC2, CALM3, MMAB, CTDP1, CAPZB, MTRR, LIN28A, RBM42, LRRC26, ALOX12B, MIER2, C1QC, ITPK1, TRABD, REEP3, SEZ6L2, RNF103-CHMP3, PPEF1, CENPX, PRXL2B, CELSR1, RIPK4, CDC25A,
MIDN, ZNF497, HES6, PCNX4, RAB32, CTNNA1, DNMT3A, MAPK3, SDC3, SBK1, OLFM1, HSDL2, CROCC2, TIMP3, ALG6, LKAAEAR1, SHC3, PTPN1, PRDM15, FUOM, RNF38, ELAVL3, SLC7A1, MYO15A, USP12,
QPRT, RGPD8, HOOK2, VCP, MEGF6, PRKCD, MTMR10, ARAP3, GPR132, EZR, C2CD4C, CFAP20DC, TRAPPC10, PM20D1, OTOP1, BAZ1B, LPAR5, HSPE1, SLC27A5, SDF2L1, CALHM1, KLHL34, TRMT61A, NCS1, F8A3,
RFX4, ANO1, ALOX12, NXPH3, CWH43, PKP3, CORIN, PPP1CA, SLC66A3, TGFA, GALP, FMO5, TUSC1, TEX29, LYPLA1, ANXA5, CISH, NMNAT3, TMEM38A, ADRA1D, SNCG, RWDD4, NANOS2, INCA1, PDZK1IP1,
LRRC75B, EFHD2, SLCO3A1, CAPN15, VWCE, ARVCF, CASK, SFTPA2, SHC2, ARMH3, LRRC55, LRIG1, RRP7A, HSD11B1L, MICOS13, FANCD2OS, TMEM41A, CLEC18C, PPIC, CSTB, ZFAND5, E2F1, GCN1, PIP4K2B, PXK,
NRBP2, PGP, NTSR1, SYTL1, WNT6, PLPPR2, CLCN6, BAIAP3, FOSL1, NPHP3, NCOR2, MICOS10, LRRC37A3, MAU2, EEF2KMT, CABP2, PSMA7, IDH3G, MFSD12, BRD7, KANK4, MAMLD1, SLC67A1, S100A9, GARIN5B,
C1QL2, AKAP10, SEMA3B, SOX1, CBLN3, VEZF1, GALE, HERC3, UCKL1, CELSR2, TRIM11, DCXR, SMIM5, TMEM243, TRAF3, TMEM59L, CRLF1, LEMD1, SH3GLB2, CALHM3, NDUFB10, CAV3, FAHD2A, PTPRCAP, WDFY3,
HRAS, FAM50B, GPR3, GOLGA2, FXYD7, ZNF835, RTP4, SCT, TNFRSF11A, KYAT1, ANKK1, IHH, PCDHGA5, CEP120, IFNLR1, SLC41A1, PPHLN1, YAF2, CRIP2, LY6G5B, ZBTB44, KDSR, KMT2E, RPL13A, ZNF768,
RNF208, STX1A, RHBG, ADAM11, EXOSC6, PRSS27, ZNF433, CLDN3, ONECUT3, NRIP1, DMTN, SLC26A8, KDM4B, KLHDC7A, JOSD1, SYNGR4, TPSD1, TMEM121B, BCL2L1, LRIG3, EBF3, KAT6A, DOK3, TCF3, SFRP2,
SF3A2, PSMD13, SIRT3, SLC1A2, ATF5, RAX, LSM14B, H2AC11, RNF149, DNAJA4, SHISA5, PCDHA4, MINDY4, ATP8B1, MAP6D1, NHEJ1, AIPL1, MDK, WDSUB1, CAMK1, EPS8L3, ZNF816-ZNF321P, KRT74, NPTX1, ANKZF1,
ATG9A, SH2D5, TADA3, CDT1, SAXO2, SOHLH1, CMYA5, IRAK1, PTPRT, EHMT1, SCAI, SYT8, ATL3, BARX1, PCID2, RCAN2, PDCL, FBXW4, ADNP2, CDKN2A, ZNF668, HSPBP1, ZNF600, ZNF629, BAIAP2L1,
RAB11FIP1, GPR146, SPRYD3, KCNQ2, EPHX3, CALHM2, AMIGO1, HYOU1, HS3ST6, MLH3, CIMAP2, LENEP, PGM3, SMKR1, C1QB, TMEM151A, SEPHS1, PROM1, CRAT, ACSF2, EML3, COL16A1, CEP57, MESP1, WDFY1,
DOCK6, MFAP4, LINGO3, MYBPH, SGTB, RARRES1, CENPT, PHF2, SNAP91, SAMD14, RUFY2, UROS, BCCIP, SLC10A3, ZC3HAV1L, TNFSF13, NPIPA6, CALML6, TBC1D28, NPRL2, NRARP, GLDC, MTMR4, CGB1, CEL,
ANKRD29, VARS1, KIF13B, IL17RA, NALCN, TMEM65, GGNBP2, AMACR, GATA5, ZBED4, NEURL1B, SBNO2, PDLIM1, POLR1D, PDGFB, CYB5R3, TEX2, ANKRD9, TSLIG3A, TNNT3, AKR7A3, TUSC2, DDX56, CREBBP, SYTL4,
NOTCH1, FGFR3, FOXO1, ETHE1, SERPINA2, SIM2, CT45A10, KDF1, S100A7A, CLMN, SLC24A4, SEMA4D, TMEM253, GOLGA8O, DGKA, EOGT, KCTD7, RNF130, RRP1B, TBC1D24, SVBP, CARS1, RBMY1D, LBX1, SPINDOC,
B3GNT7, CACNA1H, FGF8, MPZ, PLAGL2, BAIAP2, DST, BEND6, MAGEA6, AP3M1, KLRD1, SH3KBP1, RIMS3, DLEU7, RUNX3, CCNO, CLTB, B3GNT2, CILK1, SEC14L5, TMEM200C, PREX1, MAP3K10, PAX3, ARFGAP2,
UNC5A, RFLNA, TBC1D2, NUP58, NDUFAF8, GSPT1, P2RX4, MYO5C, SEPTIN3, NATD1, DPY19L3, AMPH, ACY3, TESC, SRRM5, GTF3C1, ECSCR, BHLHA9, ZDHHC12, TPGS1, NEUROG3, LEFTY2, IGFBP5, PHLDA2, MORC4,
CCDC169-SOHLH2, NXPH4, B3GAT1, TMEM171, TWIST2, TFF1, ARHGAP4, EGFL7, MEF2D, STK32B, ADGRB2, TUT7, PRR5-ARHGAP8, TMED8, TEX22, S1PR4, MGRN1, ORAI3, MAP4K5, ALDH3A1, SCNN1A, SLC17A9, ACTG1, HRH3, GPR153,
HMGN1, TOX3, FBRSL1, NAPB, CSAG3, ZNF385C, LACRT, TNNI2, GTPBP6, FBXO17, LARGE2, SPATA3, DCAF1, EPHB2, RDH14, UCK1, PASD1, NIPSNAP1, PROSER3, HSPB6, DMAP1, NT5M, REEP6, TMEM270, SIGLEC10,
EPPK1, THOC3, GEMIN5, TRPM2, CEP295NL, ZNF598, NPW, CYP4F11, HOXB4, PTH1R, PHOX2A, CEP112, RSL24D1, PLD4, COL23A1, TBL2, SLC29A4, MVB12A, BST2, TMEM9B, ISY1-RAB43, CDH15, CARD10, SCARA5, PURB,
OAZ2, PRNP, ZBTB45, ZNF490, LHX3, RIPK2, CDK20, TSEN34, LRRC47, LPAR2, ATRX, FOXC2, CNTFR, NTF4, NTN3, TAFA5, SLC33A1, GDE1, RP9, CCDC8, MTLN, KCNK17, AGPAT5, RCVRN, ANOS1,
THOC6, EZH1, TBX10, NR2F6, DIPK1A, CALCB, PPP1R35, CYB5R1, AKAP8L, SMYD1, PI4KA, JRK, ATP5PD, ZBTB47, LIMD2, MFNG, NUTF2, OPN1LW, TRPV3, PLA2G3, IL17RC, ARHGEF19, HIBCH, PHLDA3, ZNF142,
DTNBP1, MARVELD2, WIPI2, IGF2, ZBTB6, AMELY, CES1, TLCD3A, TMPPE, GLB1, HPS1, MZT2A, AGXT, MAGI1, MRGPRF, TOP6BL, SHISA7, DDTL, SPSB3, TEX13C, POPDC3, SLC9A5, GPR75, MUC2, UBE2J2,
ZNF426, MAP2K2, WAPL, SLC30A8, RGS11, QRICH1, NUDT1, MRM2, ELOF1, HOXA4, ZNRF4, FAM246B, CSF3R, FAM107A, SYCP3, HABP4, SARDH, DRG2, DYRK1B, HSPA9, ZNF541, SPPL3, ZNF746, ENG, LINGO1,
TMEM86B, PPP1R7, DPYSL3, MCRIP1, COBL, GNPDA1, DNAJB1, PABPC1L2A, PAXBP1, UTP18, ZNF335, GSTT2B, DSG2, SLC35E1, RABEPK, NUDT19, GSTT4, COMP, FANK1, DHX32, STAU1, DKKL1, DENND1B, SNX17, EIF2B4,
FES, PFN3, EXPH5, MKNK2, FOXA1, CSF3, TEX10, PCNX1, NTAQ1, RHBDL3, YPEL3, ANK3, FJX1, TSR3, KDM5B, SNRPD2, IQCN, SLC51A, ZDHHC19, TMSB15C, EIF4ENIF1, CPNE7, MCM6, MAP1LC3B, MBD3L1,
CIMIP1, OSBPL7, VEGFB, R3HDM2, NANOS3, FAM184B, DACT3, LGALS1, ISCA2, COMMD7, NUTM2E, NT5C3A, PPIL6, A1BG, SMOX, CD79A, FGF11, DDX28, DOC2B, TSSK6, AZU1, UBE2G2, ENO1, ARL6IP4, PTPN7,
ARL2, MAPK15, MAFB, BLTP2, URB1, PLA2G4D, KATNAL1, ABCC3, BTBD2, SGPP2, SCN4A, RANBP1, POLK, GBA2, LEP, KIAA0040, HOXD13, CCDC13, DELE1, PRSS21, MIXL1, FOXH1, ADCY6, TRAPPC2L, PPP6R2,
HDAC4, ITGA11, SLC1A5, CSNK1E, SPTB, DMBX1, EBPL, MEA1, KHK, ADAP1, CYP11B2, CIBAR2, ZNF70, CACNB1, SFSWAP, FAM78B, KRT15, BSDC1, STAT5A, GOLGA8G, HGS, MISP, CANT1, DIAPH1, TNNI1,
HOXA13, SMAD7, ANKRD60, OTULINL, SH2D3C, PRM2, TDRP, TPD52L2, SCX, CHMP5, CYP4F12, CALB2, MDFI, FBXO6, MYL6, FZD8, GPR108, SPACA9, FOXE1, UROD, DPF1, WIPF2, TMEM229B, NXN, CHRD,
CYB5A, CLCNKA, GOLM1, MRLN, SRRM2, FBLN2, SULT2B1, KPNA1, RIMS4, CHERP, ZCCHC8, LETM1, MYBPC2, CPLX3, DENND2A, AHCTF1, GOLGA6A, DNLZ, TRPT1, OBP2B, CHRM4, KLHL36, CER1, TUBB4B, NTN5,
SLC25A43, ITGA8, OAT, SHANK1, BIN2, PSD2, PSMB11, DMPK, CENPVL3, ZNF322, SPEGNB, AP1G2, ZMYM5, UNC13A, SPOCD1, ZIC5, CIB4, GSTZ1, NPDC1, ALDH18A1, CSRNP2, ALPK3, TPCN2, ZBTB32, DUSP12,
SMIM22, SEPTIN12, OSCAR, NDUFA3, SERTAD3, OSGIN1, CLSPN, GOLGA6L6, GOLGA6L1, GOLGA6L24, GOLGA6L26, TLX2, MTPAP, PYCR3, OBP2A, IRF2BP1, SHISA4, CFAP100, PUS7, INO80D, NACAD, LHX9, FOXN1, PTGIS, DNAAF3,
HP1BP3, ULK3, TRARG1, KIAA0753, TXNDC17, FAM131C, TTC28, TRMU, ATP5F1D, FBXO2, ACER3, DNER, ZNF250, CBX6, POC1B, PARD3, ZBTB39, CAMK2B, NES, CBX8, ATRAID, NPC2, CDHR3, DYNC1H1, MIB2,
CDK6, GADD45GIP1, ABR, SRPK1, PNPLA5, RASAL1, ITGB1BP1, CDC50B, SOX8, SPG21, STEAP1B, ZNF787, GOLT1A, GPR162, KRTAP10-11, BAD, NFE2L3, PLPPR3, FEM1B, SLC25A16, VAV2, SIX2, NKAIN4, ARFGAP1, C3,
TRAPPC9, TSPAN9, MRPL38, POTEF, ADORA2B, SH3BP1, GAB4, TIMM23, TIMM23B, MTA2, ZKSCAN7, TGFBI, SH3GL3, TGFB1, MCPH1, PTGR3, FNBP4, KCNE3, MOGAT1, QSER1, ZNF579, ATP2B4, CDC25B, CENPB, MAP3K3,
FBXL16, TUBA1B, SMARCC1, MIPEP, SH3BP2, USP33, SHARPIN, DENND2D, SHISA8, RTL8A, ZNF777, LCN2, ANKRD52, SOX14, KCNJ12, TFPT, ACP4, S100A4, S100A3, MORN4, PGAM2, GPS1, SMIM1, SPHKAP, SLC22A31,
IRF5, H3C7, CLASP2, CNGB1, ADD1, SAP30L, PGLYRP4, HIVEP3, ZNF703, SKIL, COX5B, TBC1D9, SAPCD2, PANO1, SLC25A24, AGRP, PPP2R2D, TRIM33, LGALSL, UXS1, PRDM16, TM7SF2, RNF157, LMX1B, MAPRE1,
AIFM3, SYS1, SLC6A9, PLEKHH1, COL8A2, LMBR1L, TMCO4, BACE1, NLRC3, RAB4A-AS1, GABRQ, TSEN54, LRRC14B, LMF2, EEIG1, SOS2, ATG9B, RBAK-RBAKDN, DALRD3, LRRIQ4, SLC25A2, DPP8, PDE7A, NPIPA2, FN3K,
TUBB3, SH3RF1, DOCK2, FBXO31, USP39, GRIP2, ADAMTS17, ATP2C2, CD164, PROC, WFIKKN1, PDZD7, ABCC6, PCOLCE2, ASIC3, EFL1, CX3CL1, OPLAH, PRR18, MYO3A, CNFN, KRTAP10-5, ATP6V1E2, TMEM54, CLMP,
ITIH3, TMC4, CADM3, DBNDD1, LRRC18, FYCO1, PLA2G15, KCNK16, TM6SF2, BCL7B, RASAL2, TMEM120A, SCRIB, TLR5, EML5, CBX2, FOXP1, COL4A3, GEMIN8, FA2H, WASF1, CDC40, GFPT2, SIRT7, ZNF878,
BRICD5, MRPL41, KDELR2, DIPK1B, YPEL1, SOWAHC, ZC3H12C, CFAP97, PPP6R3, ZNF511-PRAP1, STK33, TRAFD1, PLCB3, LUC7L, THAP7, MPO, GABPB1, MOGS, AP3M2, TMEM163, DLK2, RPL7, MCHR1, TUBG1, TFEB,
FLOT2, ELOVL2, HEYL, SYSRN, MAFK, LRRFIP1, WDR90, APOA5, UPK1A, TNFSF4, IQANK1, BAIAP2L2, DMWD, PBX2, PDZD2, GPR61, TMEM150A, MAN1C1, BRME1, ARHGEF1, CTNND1, BTBD18, ENOX1, TCEA3, STRN4,
SDK1, HEG1, PDE6B, SORCS2, ENTPD2, ZNHIT2, RASGEF1C, ADRB3, MTSS2, TMEM229A, UCN, AKAP17A, GNAQ, CFAP157, CORO2A, GFER, BSCL2, FNDC4, CCT6B, SQSTM1, TTC3, PIGP, CCDC71L, IGDCC4, ZNF646,
ARL6IP1, PLEKHA2, TEX54, CD63, AK3, KLHL26, IRF9, VTI1B, PPP1R1A, AKR7L, GGTLC2, CEP131, FSD1, ASAP1, INPP5A, RFTN1, CEP104, SEC14L6, KLHL29, PRR12, KCND3, CACNA2D2, CLDN15, TRIM8, FXYD2,
IRX2, LRP8, MUC16, ERN2, CSPG4, CDHR5, CBFA2T3, MAST4, PPP1CC, ZNF75D, PLAAT5, GNA14, PIP5KL1, GPN2, SLCO4A1, DDX49, PRSS8, MAP4, DZIP1, TM2D2, ZNF865, GNAT2, ARF5, GMPPA, PDE8B,
STMND1, FGF3, HOXD10, MYL3, FAT1, COPS2, GALK2, PRICKLE4, SARAF, NSMCE4A, NCKAP1, CD58, WDR1, MKX, METRNL, SNX33, TP53BP2, UBE2M, MFSD6, TMCO1, FRMD1, PTPMT1, TRPC3, LRRC56, YTHDF2,
LAMA5, NFAM1, SYNE3, ZFP57, ILKAP, NIN, LIPT2, CD151, UCK2, FAM76B, ZHX2, RPS2, FBXO45, BTBD1, ZDHHC1, LMF1, MMP1, CAMKV, TNS4, ZNF644, ARFGAP3, DSN1, SLC25A51, ZCCHC24, SLC7A2,
SNN, CREG1, WDR6, R3HDM4, SIGIRR, SLX9, SLC25A34, ZFAT, ASAP2, HES3, CREB3L2, AKR1D1, DPEP2, FXYD4, TUB, CHMP1A, SPATA33, STAT3, TMEM80, RNF19B, CDIP1, OTOS, PAXIP1, MEGF9, ZNF32,
NT5DC4, EP300, GRB10, RGS14, FAM90A17, FAM90A16, FAM90A9, FAM90A15, FAM90A20, FAM90A5, FAM90A13, FAM90A8, FAM90A18, FAM90A14, FAM90A3, NEK4, WT1, GNA13, SPC24, TSPY2, ANKRD18B, IFFO1, SOX10, PLCD1, TLE5,
AZIN2, CASKIN1, RTL6, VPS13D, IFT22, ZNF57, CTDSPL, PANK1, ABL1, LONRF2, TRANK1, YTHDC1, MMP16, COPRS, UBQLN4, POFUT1, JPH1, WAS, FYB2, RPLP2, BCR, GAMT, KALRN, SLC44A4, SCYL1,
MYCL, RGL2, NGEF, ANKLE1, ATP1B3, IL17REL, TOPAZ1, GRAMD2A, PIGU, CCDC175, ADM5, CDK4, DNAH17, CYS1, ZSWIM6, HOXA9, CADM4, TFR2, VAT1, RGS16, PIK3CB, ATP9B, ERFE, HOXD9, IGFBP6,
ARHGAP22, CCDC116, EMP2, EPHA1, TTC7B, LIN9, RBMY1J, RBMY1B, MCUB, NEK3, IDH2, TXN2, RFX8, BOLA2B, ABHD18, PPP4R3A, PHF21B, VDAC1, B4GALT1, CDKN1C, PRODH2, MAN2B2, MAN1A1, CC2D1A, MGAT4B,
PDLIM7, PHC2, YBX2, MMP11, ADRA2C, ISCA1, SHROOM4, FOXI3, HACE1, CRACDL, NETO1, EFNA1, TTF2, RRP36, LRP12, RECQL4, ACO2, CIAO1, PABPN1, PDGFA, MAGEA2, SSRP1, SETX, ZNF653, ADSS1,
CTF1, SERPINA1, FGF19, BPY2B, BPY2, S100A6, TRIM72, SAMD15, CDC34, JAK3, SLC25A6, ZBTB7C, DAND5, GGT1, TSPAN12, TCF7, MCF2L, MAPK9, FAM171A1, SQLE, ALOX15, TDRD1, RAB4A, SLC20A1, HACD2,
HTR1D, SEC14L4, KCNJ3, QSOX1, MRGPRE, GABRA5, CD164L2, CNN2, SLC25A37, TIMP2, TMEM269, NAALADL1, KIF22, CFAP298, CFAP298-TCP10L, FLOT1, MEMO1, GMFB, CHRNA4, LRIF1, IFRD2, ALDH3B1, MIOX, SFXN2, ALDH1A3,
NFKBIA, ITM2A, ZNF316, SLURP1, CSNK1A1, PKDREJ, IRX1, ZNF132, STUB1, PHF19, RGL4, SCN11A, ST3GAL3, TRIM68, SLC6A20, KCNQ4, MSANTD1, ANKRD13B, ZBTB25, CNDP1, UBQLN3, ZBED8L, NLRP2B, TKFC, NEFM,
KCNN1, SKP1, ZNF654, RIMBP2, STPG2, TMPRSS6, PBRM1, HTR6, TBX20, TMEM92, DNASE1L1, SCTR, IRF6, CHIT1, PSME1, FUS, LHX5, FOS, TTYH2, UBA52, SPATA31A3, ADO, AHCY, SGK3, CEACAM7,
NKX6-3, PLEKHN1, KLF11, PLAA, RNF138, TMC8, CYP4F22, AVPR1B, TMEM198, PIP4P1, MTNR1A, SCRN1, ALKBH2, CCDC152, TBX18, MC1R, PELP1, KCNE5, KIF1A, SLC9D1, SYNRG, PDIA3, COL5A3, NKG7, MALL,
ADI1, HACL2, MUC4, MLF2, PNPLA4, TACR2, WFS1, NKX2-5, B3GALNT1, PACS2, PYGO1, RNF44, TP53I11, XAGE3, MTUS1, CFAP410, XYLB, ZNF98, KNCN, INTS1, SLFNL1, KCTD5, CHAC1, CLCF1, RGPD6,
MAGEA1, PGLS, HNRNPK, HCN2, TNFRSF10B, PTPRN2, BOK, CIMAP1B, PODXL2, ANXA8L1, BID, SEMA6B, TBC1D3L, GPR31, PHC3, ZNF28, CRHR1, KLF3, EPS8L1, COL22A1, NKX3-2, TFCP2L1, TRH, PHF7, ZNF621,
SCARF2, NRN1L, HAGH, VSIG10L, FAAP20, KLF6, MATN1, ERI3, MMEL1, BTBD6, UNC93A, GSK3A, TMEM18, WDR24, PPP3CB, RNF24, SCAP, CKS2, TOE1, DPH6, TOP1, NRF1, STAC2, PAIP1, ARMC12,
LDLR, PRDX2, RNF103, HSPB7, COL4A1, MAD2L1, FCMR, PRR5, ZDHHC9, ATOSB, WFDC5, DIPK1C, POTEG, PLTP, DOCK1, PROCA1, ILF2, GSDMA, LNX1, LRRC8B, ZBTB48, DOP1B, TENT4B, PLD3, MOCOS

Link: https://ncbi.nlm.nih.gov/gene/55657
